Disease: Diamond-Blackfan anemia 12
Species: Rattus norvegicus
Database: Alliance of Genome Resources disease annotations
Description: A Diamond-Blackfan anemia that has material basis in heterozygous mutation in the RPL15 gene on chromosome 3p24.2.
Identifier: DOID:0111882
Synonyms: DBA12; RPL15-RELATED CONDITION; RPL15-related Diamond-Blackfan anemia
Parent terms: is a autosomal dominant disease; is a Diamond-Blackfan anemia
Evidence codes: IEA electronic annotation

Associated genes (1):
- Rpl15 (ribosomal protein L15): implicated via orthology, IEA based on RPL15 (Hsa)
